microRNA set: mir-1188
Species: Rattus norvegicus
Database: miEAA, miRBase Family precursor

microRNAs (1):
- rno-mir-1188
